MGP (Homo sapiens): relations recorded in curated interaction databases

MGP interacts with BMP2 (BioGRID/HPRD) [PMID 11741887]; CFTR (IntAct) [PMID 35156780]; HTN3 (BioGRID) [PMID 26544073]; LATS1 (BioGRID) [PMID 35941108]; TIMM10 (BioGRID) [PMID 33961781].